GO term: positive regulation of cell population proliferation
Species: Sus scrofa
Database: Gene Ontology annotations
Description: Any process that activates or increases the rate or extent of cell proliferation.
Identifier: GO:0008284
Synonyms: up regulation of cell proliferation; up-regulation of cell proliferation; upregulation of cell proliferation
Parent terms: is a regulation of cell population proliferation; is a positive regulation of cellular process
Regulates: positively regulates cell population proliferation
Child terms with annotated genes: positive regulation of mesenchymal cell proliferation (4); positive regulation of osteoblast proliferation (7); positive regulation of cell proliferation by VEGF-activated platelet derived growth factor receptor signaling pathway (3); positive regulation of fibroblast proliferation (20); positive regulation of smooth muscle cell proliferation (28); positive regulation of epithelial cell proliferation (83); positive regulation of cardiac muscle cell proliferation (8); positive regulation of glial cell proliferation (5); positive regulation of fat cell proliferation (2); positive regulation of leukocyte proliferation (74); positive regulation of hair follicle cell proliferation (1); positive regulation of cell proliferation in bone marrow (1); positive regulation of cell proliferation involved in kidney development (1); positive regulation of chondrocyte proliferation (4); positive regulation of trophectodermal cell proliferation (1); positive regulation of mammary stem cell proliferation (1); positive regulation of cell proliferation involved in heart morphogenesis (3); positive regulation of neural precursor cell proliferation (18); positive regulation of myoblast proliferation (5); positive regulation of stem cell proliferation (15)
Aspect: biological process
Evidence codes: IBA biological aspect of ancestor; IDA direct assay; IEA electronic annotation; ISS sequence or structural similarity

Genes annotated directly (9):
- EGF (epidermal growth factor): involved in, IBA; IEA; ISS
- FGF1 (fibroblast growth factor 1): involved in, IBA; IEA; ISS
- FGFR1 (fibroblast growth factor receptor 1): involved in, IEA; IBA
- FGFR4 (fibroblast growth factor receptor 4): involved in, IEA; IBA
- IGF1 (insulin like growth factor 1): involved in, IDA PMID:7513704; ISS
- IL18 (interleukin 18): involved in, IDA PMID:10843730
- IL34 (interleukin 34): involved in, IEA; IBA
- MYC (MYC proto-oncogene, bHLH transcription factor): involved in, IBA; ISS
- PLA2G1B (phospholipase A2 group IB): involved in, IDA PMID:1918029; IEA

Genes annotated directly: involved in, IEA (154):
CACUL1, NANOG, CD86, RPRD1B, GAB2, ACER2, EMP2, SAPCD2, ITGAV, PTK2, LAMC2, NOTCH1, ERBB4, PROX1, LOC100625127, RARA, FBXO5, EPGN, FN1, DBF4B, IL15, TIAM1, TNFSF13, HCK, RAB25,
DERL2, CCND2, HAS2, KIF20B, NACC1, FGFR3, KDM4C, RPL23, ADAM10, HDAC2, ZNF703, SRPK2, AQP11, HELZ, TIPIN, CDKN1A, LOC100737926, PTPN6, GREM1, SFRP1, HCLS1, CD47, PRC1, A0A8W4F7C7, LOC100517830,
TGFBR1, SMAD4, JAK2, CSF2, NPM1, ZNF16, GPER1, FGFR2, DDRGK1, NKX3-1, MVD, SSBP3, CRKL, CEP43, EPO, MIF, NOTCH3, CHP2, ASH2L, MAPK15, CCPG1, AGER, PKHD1, NCCRP1, CDK2,
FER, EDN1, CDK4, ITGB3, STX4, CNOT6, VEGFC, HES5, TFAP2B, CLEC11A, GAREM1, RELA, ZNF268, IL6, THPO, CDC7, A0A286ZRG3, XBP1, KDSR, EFNB2, A0A287AHD6, GID8, TMEM250, EDN2, KIF14,
HDAC1, MZB1, HILPDA, BMP2, PGF, FOXM1, LOC100517101, SHANK2, HTR2B, COPS9, ZNF335, PDCD10, PDGFA, SLC35F6, MARCHF7, LRP5, SLC25A33, WNT1, CALR, PITX2, WNT2, PDF, THBS1, ADAM17, SHH,
NOX1, CLCF1, LOC100737881, DLL1, WWTR1, PRAME, GRK5, BST1, RPS4X, LOC100624852, CCDC117, CEP131, CLEC7A, RPS15A, NTRK3, TSPYL5, MLXIPL, OSM, TRPM4, MAZ, IL7R, SLC25A5, SFRP2, INS, NOP2,
PTK2B, FZR1, CCND1, EPHA4

Genes annotated directly: involved in, IBA (46):
- A0A8W4FK06
- CNTFR (ciliary neurotrophic factor receptor)
- CSF3R (colony stimulating factor 3 receptor)
- CUPIN1 (cupin superfamily member 1)
- DYNAP (dynactin associated protein)
- ERAS (ES cell expressed Ras)
- FGF10 (fibroblast growth factor 10)
- FGF16 (fibroblast growth factor 16)
- FGF17 (fibroblast growth factor 17)
- FGF18 (fibroblast growth factor 18)
- FGF19 (fibroblast growth factor 19)
- FGF20 (fibroblast growth factor 20)
- FGF22 (fibroblast growth factor 22)
- FGF23 (fibroblast growth factor 23)
- FGF4 (fibroblast growth factor 4)
- FGF5 (fibroblast growth factor 5)
- FGF6 (fibroblast growth factor 6)
- FGF9 (fibroblast growth factor 9)
- FLT1 (fms related receptor tyrosine kinase 1)
- FLT3 (fms related receptor tyrosine kinase 3)
- FLT4 (fms related receptor tyrosine kinase 4)
- GHR (growth hormone receptor)
- HBEGF (heparin binding EGF like growth factor)
- HRAS (HRas proto-oncogene, GTPase)
- IL11RA (interleukin 11 receptor subunit alpha)
- IL12RB2 (interleukin 12 receptor subunit beta 2)
- IL13RA2 (interleukin 13 receptor subunit alpha 2)
- IL23R (interleukin 23 receptor)
- IL5RA (interleukin 5 receptor subunit alpha)
- IL6R (interleukin 6 receptor)
- KIT (KIT proto-oncogene, receptor tyrosine kinase)
- KRAS (KRAS proto-oncogene, GTPase)
- LEPR (leptin receptor)
- LOC100520832 (lithostathine-like)
- LOC100620339 (colony stimulating factor 2 receptor subunit alpha)
- LOC100624628 (lithostathine-like)
- LOC100627648 (cytokine receptor-like factor 2)
- LOC110258323
- MEIS2 (Meis homeobox 2)
- MEIS3 (Meis homeobox 3)
- NRAS (NRAS proto-oncogene, GTPase)
- PDGFD (platelet derived growth factor D)
- PRLR (prolactin receptor)
- RTKN2 (rhotekin 2)
- S100B (S100 calcium binding protein B)
- TPD52 (tumor protein D52)

Genes annotated directly: involved in, ISS (8):
AR, EPCAM, F2R, IGF2, STAT1, STAT5A, STAT5B, TGFB2

Genes annotated directly: involved in, IBA; IEA (21):
- CRLF1 (cytokine receptor like factor 1)
- CSF1R (colony stimulating factor 1 receptor)
- EREG (epiregulin)
- FGF2 (fibroblast growth factor 2)
- FGF3 (fibroblast growth factor 3)
- FLT3LG (fms related receptor tyrosine kinase 3 ligand)
- GHRHR (growth hormone releasing hormone receptor)
- IL11 (interleukin 11)
- IL31RA (interleukin 31 receptor A)
- IL6ST (interleukin 6 cytokine family signal transducer)
- KDR (kinase insert domain receptor)
- KITLG (KIT ligand)
- LIF (LIF interleukin 6 family cytokine)
- LIFR (LIF receptor subunit alpha)
- OSMR (oncostatin M receptor)
- PDGFB (platelet derived growth factor subunit B)
- PDGFC (platelet derived growth factor C)
- PDGFRA (platelet derived growth factor receptor alpha)
- PDGFRB (platelet derived growth factor receptor beta)
- SPDYA (speedy/RINGO cell cycle regulator family member A)
- TGFA (transforming growth factor alpha)

Genes annotated directly: involved in, IEA; ISS (4):
- POU3F3 (POU class 3 homeobox 3)
- SOX9 (SRY-box transcription factor 9)
- TIMP1 (TIMP metallopeptidase inhibitor 1)
- VEGFA (vascular endothelial growth factor A)

Genes annotated directly: involved in, ISS; IEA (5):
DPP4 PTN SOX4 TGFB1 TGFB3

Further genes annotated to more specific terms (186):
PRKCI, CD276, HMGB2, CD81, FOXJ2, PIK3R1, CSF2RB, SASH3, LEP, SIX2, HTR1B, TRAF6, PRKCH, FERMT2, ZFPM2, PPP1R16B, FZD3, NR2E1, PLCG1, PLXNB3, IL12A, GDF2, SMARCD3, HPSE, AGTR1,
CD1D, IL10, TLR9, TCF7L2, DISP3, DNMT1, NME1, NMBR, RGCC, NUS1, CD6, ERBB3, YAP1, RTN4, PRL, TINCR, HAVCR2, CCR2, ID2, CD3E, GJA1, CCDC88B, LOC110255300, IGFBP2, CD28,
NODAL, ERN1, TERT, AKT3, WNT7A, BAD, CD38, EGFR, TFRC, DHX9, IL1B, TYK2, FZD9, NMB, PPARD, CCL11, MFN2, LBH, DLL4, E2F1, ZP3, PLAG1, CSF1, NAP1L1, ATF2,
IL21, ERBB2, ANG, TOX, CCL26, PML, HMOX1, LTF, APLNR, FGFBP1, AGGF1, NFATC2, IL23A, EPHB2, SP1, INSM1, SCG2, TGM1, ELANE, MDK, JCAD, MMP12, MEGF10, RASSF10, ZNF580,
TNF, KDM1A, PIK3CD, RLN2, HHLA2, CCN1, GATA6, CDH13, SOX11, BMP10, NCK1, IL12B, CD24, BMP6, MEF2C, EXTL3, PTPRN, ANXA1, PTPRC, TMIGD2, GPR183, I3L7W9, IRS2, SOX10, PTPN22,
F3, IL2RA, DDR2, LDLRAP1, CDC42, APLN, STXBP4, WNT5A, PRKCA, ZP4, PIM1, LOC100158069, CDK6, CDH3, DCT, ADAMTS1, ICOSLG, LOC110258578, VSTM2A, FABP4, PAX2, MIR320, EMC10, PRKD2, ZNF304,
MMP9, TNFSF9, KAT7, XCL1, SLA-DMB, VCAM1, TNFAIP3, SLAMF1, IL1A, LRP2, LOC102165761, OSR1, TBX20, CTNNB1, LEF1, AQP1, CD74, CD40LG, MMP2, AIF1, FGF7, DISC1, RASAL3, TNFRSF13C, SCAND3,
CHRD, SIRT6, FZD7, OCSTAMP, CLDN1, ODAM, C5AR1, HMGA2, CD320, JUN, FOXE3
